Organism: Homo sapiens
Source: GenCC gene-disease validity submissions

Genes (1):
- GJB3 (gap junction protein beta 3): limited (autosomal recessive, Ambry Genetics); moderate (autosomal dominant, Ambry Genetics); strong (autosomal dominant, Genomics England PanelApp); strong (autosomal recessive, Genomics England PanelApp); 4 more

Disease: erythrokeratodermia variabilis et progressiva 1
Identifier: MONDO:0033010
